Relations of Homo sapiens POLR1G in MSigDB transcription factor motif sets, through Pathway Commons

POLR1G has its expression controlled by E2F1; E2F4; EGR2; EGR3; FOXF2; GTF2A1; GTF2A2; JUN; MAX; MAZ; MYC; PAX2; RB1; SP1; TEAD1; TFDP1; TFDP2; TP53.